Renal agenesis bilateral
Homo sapiens, Enrichr library Rare Diseases AutoRIF Gene Lists

Set type: genes associated with a disease
Resource: https://amp.pharm.mssm.edu/geneshot/

Genes (77):
- DOLK (dolichol kinase)
- MNX1 (motor neuron and pancreas homeobox 1)
- EYA1 (EYA transcriptional coactivator and phosphatase 1)
- PTER (phosphotriesterase related)
- AIDA (axin interactor, dorsalization associated)
- F5 (coagulation factor V)
- PTPRF (protein tyrosine phosphatase receptor type F)
- TUBB (tubulin beta class I)
- GREM1 (gremlin 1, DAN family BMP antagonist)
- APOA2 (apolipoprotein A2)
- SIX2 (SIX homeobox 2)
- AQP9 (aquaporin 9)
- RET (ret proto-oncogene)
- HP (haptoglobin)
- NUCLEOLIN (nucleolin multifunctional protein)
- GFRA1 (GDNF family receptor alpha 1)
- LHX1 (LIM homeobox 1)
- AGA (aspartylglucosaminidase)
- DHH (desert hedgehog signaling molecule)
- CFTR (CF transmembrane conductance regulator)
- RHD (Rh blood group D antigen)
- CTNNBIP1 (catenin beta interacting protein 1)
- GREB1L (GREB1 like retinoic acid receptor coactivator)
- FOXC2 (forkhead box C2)
- ESRRG (estrogen related receptor gamma)
- WT1 (WT1 transcription factor)
- SPRY1 (sprouty RTK signaling antagonist 1)
- FANCB (FA complementation group B)
- BMP4 (bone morphogenetic protein 4)
- FREM3 (FRAS1 related extracellular matrix 3)
- PAX2 (paired box 2)
- BMP7 (bone morphogenetic protein 7)
- SALL1 (spalt like transcription factor 1)
- FREM2 (FRAS1 related extracellular matrix 2)
- RARS1 (arginyl-tRNA synthetase 1)
- POLE (DNA polymerase epsilon, catalytic subunit)
- LRP4 (LDL receptor related protein 4)
- ITGB1 (integrin subunit beta 1)
- HOXD13 (homeobox D13)
- SIX1 (SIX homeobox 1)
- SMS (spermine synthase)
- WNT11 (Wnt family member 11)
- GREB1 (growth regulating estrogen receptor binding 1)
- IHH (Indian hedgehog signaling molecule)
- TYR (tyrosinase)
- AQP2 (aquaporin 2)
- TG (thyroglobulin)
- STS (steroid sulfatase)
- HIVEP2 (HIVEP zinc finger 2)
- MSN (moesin)
- FRAS1 (Fraser extracellular matrix complex subunit 1)
- PAX8 (paired box 8)
- SIX5 (SIX homeobox 5)
- SRY (sex determining region Y)
- GATA3 (GATA binding protein 3)
- GDNF (glial cell derived neurotrophic factor)
- AQP1 (aquaporin 1 (Colton blood group))
- SRC (SRC proto-oncogene, non-receptor tyrosine kinase)
- SRI (sorcin)
- PTEN (phosphatase and tensin homolog)
- EPO (erythropoietin)
- ADGRG2 (adhesion G protein-coupled receptor G2)
- RYR1 (ryanodine receptor 1)
- PKHD1 (PKHD1 ciliary IPT domain containing fibrocystin/polyductin)
- ETV4 (ETS variant transcription factor 4)
- CDKN1A (cyclin dependent kinase inhibitor 1A)
- EGFR (epidermal growth factor receptor)
- GPI (glucose-6-phosphate isomerase)
- ACTB (actin beta)
- ITGA8 (integrin subunit alpha 8)
- PKD2 (polycystin 2, transient receptor potential cation channel)
- FREM1 (FRAS1 related extracellular matrix 1)
- CYP26A1 (cytochrome P450 family 26 subfamily A member 1)
- MME (membrane metalloendopeptidase)
- FGF10 (fibroblast growth factor 10)
- NOTUM (notum, palmitoleoyl-protein carboxylesterase)
- MDK (midkine)
